Gene set: Arbovirosis
Species: Homo sapiens
Database: Enrichr library Rare Diseases AutoRIF ARCHS4 Predictions
Set type: genes associated with a disease
Resource: https://amp.pharm.mssm.edu/geneshot/

Genes (200):
A1BG, ABCB11, ABCB4, ABCG5, ABCG8, ACAA1, ACOT12, ACOX2, ACSM2A, ACSM2B, ACSM5, ADH1A, ADH1C, ADH4, ADH6, ADIPOR2, AFM, AGT, AGXT, AGXT2, AKR1C4, ALB, ALDH4A1, AMBP, AMDHD1,
ANG, ANGPTL3, AOX1, APCS, APOA5, APOC1, APOC2, APOC3, APOC4-APOC2, APOF, APOH, APOM, ARG1, ASGR1, ASGR2, ASL, BAAT, BHMT, BHMT2, C2, C3, C3P1, C4A, C4B, C4BPA,
C4B_2, C5, C6, C8A, C8B, C9, CES1, CFB, CFH, CFHR1, CFHR2, CFHR3, CFHR4, CFHR5, CLUH, CPB2, CPN1, CST7, CYP27A1, CYP2A6, CYP2B6, CYP2C19, CYP2C8, CYP2C9, CYP2D6,
CYP2E1, CYP4A11, CYP4A22, CYP4F2, CYP8B1, DMGDH, DPYS, EPHX1, F11, F12, F13B, F2, F7, F9, FBP1, FCN2, FCN3, FGA, FGB, FGG, FGL1, FMO3, FMO5, FTCD, G6PC1,
GBP7, GCKR, GJB1, GLUD1, GLYAT, GLYCTK, GNMT, GYS2, HAO1, HAO2, HGD, HGFAC, HP, HPD, HPN, HPR, HPX, HRG, HSD17B6, IGFALS, INHBC, ITIH1, ITIH2, ITIH3, ITIH4,
KNG1, LPA, LRG1, LRP5, MASP2, MAT1A, MOGS, MST1, MST1P2, MTND4P20, NAT2, NOP9, NR1I2, OIT3, ORM1, ORM2, OTC, PAH, PC, PCK1, PCK2, PCYT2, PGLYRP2, PIPOX, PLG,
PLGLB2, PON1, PROC, PRODH2, PTPN7, PTPRU, RGN, RP11-35N6.6, RP4-608O15.3, RP5-966M1.6, SAA4, SARDH, SDS, SEC16B, SERPINA1, SERPINA11, SERPINA4, SERPINC1, SERPIND1, SERPINF2, SHMT1, SLC22A1, SLC22A10, SLC22A7, SLC25A47,
SLC26A1, SLC27A2, SLC2A2, SLC38A3, SLC39A14, SLCO1B1, SLCO1B3, SULT2A1, TAT, TDO2, TF, TFR2, TMPRSS6, TRAJ47, TRAV27, TRBV9, TRDV3, UGT1A1, UGT1A3, UGT1A4, UGT2B10, UGT2B4, UGT2B7, UROC1, VTN
